# hsa04540 Gap junction

Organism: Homo sapiens
Source: miEAA, miRWalk Pathways mature

microRNAs (134):
hsa-miR-101-3p, hsa-miR-590-3p, hsa-miR-342-3p, hsa-miR-106b-5p, hsa-miR-214-3p, hsa-miR-196b-5p, hsa-miR-28-5p, hsa-miR-100-5p, hsa-miR-1226-3p, hsa-miR-30c-5p, hsa-miR-340-5p, hsa-miR-98-5p, hsa-miR-3934-5p, hsa-miR-330-3p, hsa-miR-140-3p, hsa-miR-99a-5p, hsa-let-7e-5p, hsa-miR-423-3p, hsa-miR-145-5p, hsa-miR-92b-3p, hsa-miR-30a-3p, hsa-miR-940, hsa-miR-16-5p, hsa-miR-766-3p, hsa-miR-483-5p,
hsa-miR-182-5p, hsa-miR-320a-3p, hsa-miR-324-3p, hsa-miR-193b-3p, hsa-miR-20a-5p, hsa-miR-24-3p, hsa-miR-744-5p, hsa-miR-92a-1-5p, hsa-miR-423-5p, hsa-miR-663a, hsa-miR-126-3p, hsa-miR-200c-3p, hsa-miR-146a-5p, hsa-miR-26b-5p, hsa-miR-224-5p, hsa-miR-17-5p, hsa-miR-186-5p, hsa-let-7d-5p, hsa-miR-93-5p, hsa-miR-32-5p, hsa-miR-143-3p, hsa-miR-935, hsa-miR-17-3p, hsa-miR-205-5p, hsa-miR-708-5p,
hsa-miR-421, hsa-miR-1296-5p, hsa-miR-10b-5p, hsa-miR-31-5p, hsa-miR-378a-3p, hsa-miR-30e-5p, hsa-miR-877-3p, hsa-miR-542-5p, hsa-miR-33a-5p, hsa-miR-301a-3p, hsa-miR-92a-3p, hsa-miR-155-5p, hsa-miR-19b-3p, hsa-miR-148b-3p, hsa-miR-25-3p, hsa-miR-93-3p, hsa-miR-9-5p, hsa-miR-615-3p, hsa-miR-484, hsa-let-7g-5p, hsa-miR-1229-3p, hsa-miR-107, hsa-miR-520b-3p, hsa-miR-206, hsa-miR-22-3p,
hsa-miR-124-3p, hsa-miR-497-5p, hsa-miR-221-3p, hsa-miR-199a-3p, hsa-miR-27a-3p, hsa-miR-1-3p, hsa-miR-212-3p, hsa-miR-335-5p, hsa-miR-30d-5p, hsa-miR-15b-5p, hsa-let-7b-5p, hsa-let-7c-5p, hsa-miR-196a-5p, hsa-miR-1301-3p, hsa-miR-197-3p, hsa-miR-23b-3p, hsa-miR-769-5p, hsa-miR-125b-5p, hsa-miR-18a-3p, hsa-miR-7-5p, hsa-miR-133a-3p, hsa-miR-331-3p, hsa-let-7a-5p, hsa-miR-181a-5p, hsa-miR-1180-3p,
hsa-miR-26a-5p, hsa-miR-21-5p, hsa-miR-760, hsa-miR-320b, hsa-miR-324-5p, hsa-miR-96-5p, hsa-miR-181d-5p, hsa-miR-133b, hsa-miR-142-3p, hsa-miR-375-3p, hsa-miR-433-3p, hsa-miR-504-5p, hsa-miR-652-3p, hsa-miR-30a-5p, hsa-miR-181c-5p, hsa-miR-424-5p, hsa-miR-128-3p, hsa-miR-296-3p, hsa-miR-217-5p, hsa-miR-34a-5p, hsa-miR-301b-3p, hsa-miR-24-2-5p, hsa-miR-320c, hsa-miR-622, hsa-miR-146b-3p,
hsa-miR-365a-3p, hsa-miR-33b-5p, hsa-miR-140-5p, hsa-miR-877-5p, hsa-miR-10a-5p, hsa-miR-505-5p, hsa-miR-505-3p, hsa-miR-185-5p, hsa-miR-183-5p
